# Short long bone

Organism: Homo sapiens
Source: Enrichr library DisGeNET
Set type: genes associated with a disease
Resource: https://www.disgenet.org

Genes (33):
- ADAMTSL2 (ADAMTS like 2)
- ALG9 (ALG9 alpha-1,2-mannosyltransferase)
- B3GALT6 (beta-1,3-galactosyltransferase 6)
- BGN (biglycan)
- COL11A1 (collagen type XI alpha 1 chain)
- COL11A2 (collagen type XI alpha 2 chain)
- COL2A1 (collagen type II alpha 1 chain)
- COMP (cartilage oligomeric matrix protein)
- DDR2 (discoidin domain receptor tyrosine kinase 2)
- DYNC2I1 (dynein 2 intermediate chain 1)
- DYNC2I2 (dynein 2 intermediate chain 2)
- EVC (EvC ciliary complex subunit 1)
- EVC2 (EvC ciliary complex subunit 2)
- FBN1 (fibrillin 1)
- FGFR3 (fibroblast growth factor receptor 3)
- GHR (growth hormone receptor)
- GNPTAB (N-acetylglucosamine-1-phosphate transferase subunits alpha and beta)
- GPX4 (glutathione peroxidase 4)
- HSPG2 (heparan sulfate proteoglycan 2)
- IFT172 (intraflagellar transport 172)
- INPPL1 (inositol polyphosphate phosphatase like 1)
- LBR (lamin B receptor)
- MATN3 (matrilin 3)
- PAM16 (presequence translocase associated motor 16)
- PTH1R (parathyroid hormone 1 receptor)
- RMRP (RNA component of mitochondrial RNA processing endoribonuclease)
- ROR2 (ROR family WNT receptor 2)
- SH3PXD2B (SH3 and PX domains 2B)
- SLC26A2 (solute carrier family 26 member 2)
- SMAD4 (SMAD family member 4)
- TTC21B (tetratricopeptide repeat domain 21B)
- WDR35 (WD repeat domain 35)
- XYLT1 (xylosyltransferase 1)
